Organism: Homo sapiens
Source: Rat Genome Database disease ontology annotations
Evidence codes: EXP inferred from experiment; IAGP association of genotype and phenotype

Genes annotated directly (2):
- FAT4 (FAT atypical cadherin 4): EXP from CTD PMID:24056717; IAGP from ClinVar PMID:24033266
- DCHS1 (dachsous cadherin-related 1): EXP from CTD PMID:24056717

Further genes annotated to more specific terms (1):
- BCL10 (BCL10 immune signaling adaptor)

Disease: Van Maldergem syndrome
A syndrome characterized by facial abnormalities such as telecanthus, epicanthus, broad flattened nose, large inverted W-shaped mouth and malformed ears, malformed extremities such as camptodactyly, clinodactyly, interdigital webbing and joint hyperlaxity and mental retardation.
Identifier: DOID:0060238
Synonyms: cerebro-facio-articular syndrome; cerebrofacioarticular syndrome; cerebro-facio-articular syndrome of Van Maldergem; Van Maldergem Wetzburger Verloes syndrome
Parent terms: is a autosomal recessive disease; is a intellectual disability; is a syndrome; is a Congenital Foot Deformities; is a Congenital Hand Deformities; is a Joint Instability; is a Multiple Abnormalities; is a Craniofacial Abnormalities
Child terms with annotated genes: Van Maldergem syndrome 1 (1); Van Maldergem syndrome 2 (2)
